Organism: Homo sapiens
Source: TFLink, small-scale evidence

Targets (6):
- ADIPOQ (adiponectin, C1Q and collagen domain containing): inferred by curator [TRRUST]; PMID 29087512, 19325541
- IRAK2 (interleukin 1 receptor associated kinase 2): inferred by curator [TRED]; PMID 17202159
- DRD1 (dopamine receptor D1): inferred by curator [TRED, TRRUST]; PMID 17202159, 29087512, 10640692
- ERBB2 (erb-b2 receptor tyrosine kinase 2): inferred by curator [TRRUST]; PMID 10645007, 29087512
- PTGDS (prostaglandin D2 synthase): chromatin immunoprecipitation assay, electrophoretic mobility shift assay, inferred by curator [HTRI, TRRUST]; PMID 29087512, 22900683, 15743775
- CRYAB (crystallin alpha B): inferred by curator [TRRUST]; PMID 21556774, 29087512

Transcription factor: TFAP2B (transcription factor AP-2 beta)
